2,2-bis(4-hydroxyphenyl)-1,1,1-trichloroethane
Homo sapiens, Harmonizome dataset CTD Gene-Chemical Interactions

Link: http://ctdbase.org/detail.go?type=chem&acc=C404910
Set type: chemical
Association: gene-chemical associations by manual literature curation
Measurement: association by literature curation

Genes (25):
CXCL12, CYP11A1, PCNA, CCND2, LHB, BAX, CYP19A1, HSD11B1, IGF1R, HSD17B3, ESR2, CYP17A1, C3, ESR1, ODC1, BCL2, NR1I3, AMH, CXCR4, FSHB, CGB3, LTF, HSD11B2, AR, CDK4
